# BIOCARTA_P35ALZHEIMERS_PATHWAY

Organism: Rattus norvegicus
Source: MSigDB C2, Enrichment Map gene sets
Note: members projected from human orthologs

Genes (8):
- App (amyloid beta precursor protein)
- Capn1 (calpain 1)
- Capns1 (calpain, small subunit 1)
- Capns2 (calpain, small subunit 2)
- Cdk5 (cyclin-dependent kinase 5)
- Cdk5r1 (cyclin-dependent kinase 5 regulatory subunit 1)
- Gsk3b (glycogen synthase kinase 3 beta)
- Ppp2ca (protein phosphatase 2 catalytic subunit alpha)
